Organism: Aspergillus nidulans FGSC A4
Source: Gene Ontology annotations
Aspect: molecular function
Evidence codes: IBA biological aspect of ancestor; IEA electronic annotation; IMP mutant phenotype

Genes annotated directly (4):
- ANIA_07557 (sodium:solute symporter family protein): enables, IBA; IEA
- ANIA_00418: enables, IMP PMID:20633690; IMP PMID:6814421; IBA; IEA
- ANIA_07373 (sodium:solute symporter family protein): enables, IBA; IEA
- ANIA_02598 (sodium:solute symporter family protein): enables, IBA; IEA

GO term: urea transmembrane transporter activity
Enables the transfer of urea from one side of a membrane to the other. Urea is the water soluble compound H2N-CO-NH2.
Identifier: GO:0015204
Parent terms: is a transmembrane transporter activity
